NAD+ biosynthetic process via the salvage pathway
Caenorhabditis elegans, Gene Ontology annotations

The chemical reactions and pathways resulting in the formation of nicotinamide-adenine dinucleotide (NAD+) from vitamin B3 derivatives (including nicotinic acid (NA) and nicotinamide (NAM)), beta-nicotinamide D-ribonucleotide (NMN), nicotinamide riboside (NR) or nicotinate riboside (NAR), without de novo synthesis.

Identifier: GO:0034355
Synonyms: NAD biosynthetic process via the salvage pathway; NAD salvage; NAD salvage pathway
Parent terms: is a NAD+ biosynthetic process; is a pyridine nucleotide salvage; is a purine nucleotide salvage
Aspect: biological process
Evidence codes: IBA biological aspect of ancestor

Genes annotated directly: involved in, IBA (4):
nmat-1, nmat-2, nprt-1, pnp-1
